Organism: Danio rerio
Source: Gene Ontology annotations
Aspect: biological process
Evidence codes: IGI genetic interaction; ISS sequence or structural similarity

Genes annotated directly (2):
- en2a (engrailed homeobox 2a): acts upstream of or within, IGI with ZFIN:ZDB-MRPHLNO-060930-2, ZFIN:ZDB-MRPHLNO-120207-2 PMID:22223680
- scrib (scribble planar cell polarity protein): involved in, ISS

Further genes annotated to more specific terms (4):
angptl4, cdh13, perp, tp53

GO term: apoptotic process involved in morphogenesis
Any apoptotic process that contributes to the shaping of an anatomical structure.
Identifier: GO:0060561
Parent terms: is a apoptotic process involved in development; part of anatomical structure morphogenesis
Child terms with annotated genes: apoptotic process involved in blood vessel morphogenesis (4)
